Organism: Mus musculus
Source: miEAA, miRWalk GO mature

microRNAs (2):
mmu-miR-324-3p mmu-miR-9-5p

microRNA set: GO0030695 gtpase regulator activity
